# cytokine-mediated signaling pathway (GO:0019221)

Organism: Danio rerio
Source: FishEnrichr library GO Biological Process 2018
Set type: genes annotated to a Gene Ontology biological process

Genes (51):
- crfb12 (cytokine receptor family member B12)
- ccl35
- zgc:153631 (zgc:153631)
- cxcl20 (chemokine (C-X-C motif) ligand 20)
- ccl34b
- jagn1a (jagunal vesicle mediated transporter 1a)
- LOC101883994
- cxcl19 (chemokine (C-X-C motif) ligand 19)
- LOC100002392 (chemokine CCL-C17a)
- irak1 (interleukin 1 receptor associated kinase 1)
- cxcl18b (chemokine (C-X-C motif) ligand 18b)
- jak3 (Janus kinase 3 (a protein tyrosine kinase, leukocyte))
- adipor2 (adiponectin receptor 2)
- ccl25a (C-C motif chemokine ligand 25a)
- ifnlr1 (interferon lambda receptor 1)
- jagn1b (jagunal vesicle mediated transporter 1b)
- LOC567656
- crfb4 (cytokine receptor family member b4)
- ccl38a
- cntf (ciliary neurotrophic factor)
- ccl38
- LOC101884623
- crfb16
- ifnphi1 (interferon phi 1)
- ccl39.6 (chemokine (C-C motif) ligand 39, duplicate 6)
- ifngr2 (interferon gamma receptor 2)
- cxcl8a (C-X-C motif chemokine ligand 8a)
- jak2a (Janus kinase 2a)
- cxcl32b
- il20ra (interleukin 20 receptor subunit alpha)
- rigi (RNA sensor RIG-I)
- ccl19a
- ifnphi4 (interferon phi 4)
- adipor1a (adiponectin receptor 1a)
- jak2b (Janus kinase 2b)
- ccl25b (C-C motif chemokine ligand 25b)
- f3b (coagulation factor III, tissue factor b)
- ccl44 (chemokine (C-C motif) ligand 44)
- ifngr1l (interferon gamma receptor 1-like)
- ccl36
- crfb15 (cytokine receptor family member B15)
- f3a (coagulation factor III, tissue factor a)
- si:dkeyp-75h12
- zgc:153759 (zgc:153759)
- ikbkb (inhibitor of nuclear factor kappa B kinase subunit beta)
- ifngr1 (interferon gamma receptor 1)
- cxcl8b
- cxcl12b (C-X-C motif chemokine ligand 12b)
- cxcr3
- adipor1b (adiponectin receptor 1b)
- ccl19b (C-C motif chemokine ligand 19b)
